# thyroxine 5-deiodinase activity

Organism: Danio rerio
Source: ZFIN single-gene phenotypes, by affected structure or process
Aspect: molecular function

Catalysis of the reaction: 3,3',5'-triiodo-L-thyronine + iodide + acceptor + H+ = L-thyroxine + acceptor-H2.

Genes whose perturbation gives this phenotype (2):
- dio3a (iodothyronine deiodinase 3a): (decreased process quality) AB + MO3-dio3a ZDB-PUB-140710-8; (decreased process quality) AB + MO4-dio3a ZDB-PUB-140710-8
- dio3b (iodothyronine deiodinase 3b): (decreased process quality) AB + MO2-dio3b ZDB-PUB-140710-8; (decreased process quality) AB + MO3-dio3b ZDB-PUB-140710-8

Identifier: GO:0033798
Synonyms: inner ring-deiodinating pathway
Parent terms: is a oxidoreductase activity, acting on X-H and Y-H to form an X-Y bond
